GO term: vesicle scission
Species: Macaca mulatta
Database: Gene Ontology annotations
Description: The membrane scission process that is the final step in the formation of a vesicle, leading to separation from its parent membrane. Vesicle scission involves the constriction of a neck-forming protein complex, consisting e.g. of dynamin, around the budded membrane, leading to vesicle closure during its separation from the parent membrane.
Identifier: GO:0099050
Parent terms: is a membrane fission
Aspect: biological process
Evidence codes: IEA electronic annotation

Genes annotated directly (2):
- DNM1 (dynamin 1): involved in, IEA
- DNM2 (dynamin 2): involved in, IEA
